Set: MP_ABNORMAL_RESPONSE_TO_NOVEL_OBJECT
Species: Mus musculus
Database: MSigDB 2026.2.Mm, Mammalian Phenotype Ontology
Description: altered behavioral reaction associated with exposing an animal to a novel object
Exact source: MP:0003461

Members (92):
Tubg1 Ntrk2 Idua Arhgap44 Comt Pgap4 Mbd5 Ubqln2 Ywhaz Vrk3 Rps23rg1 Dgkb Gria2 Mto1 Shank3 Il1rapl1 Lrrc7 Gsg1l Tbx1 Cnr1 Atp1a3 Dnmt3a Efna3 Gprasp2 Ncor1
Ppp1r2 Plppr5 Tnc Fgfr2 Kif3b Slc4a10 Cacng8 Stx1a Aldh2 Lrtm2 Tph2 Mecp2 Slc6a1 Slc6a7 Mir592 Bace1 Son Ccdc141 Chrd Pqbp1 Arhgef6 Rogdi Cry1 Snap91 Apba2
Gabrb3 Src Adcy2 Slc1a4 Prkaa2 Tlr3 Pogz Pianp Scn1a Ehmt1 Qki Tspan7 Wasf1 Nat8l Disc1 Slc6a3 Srgap3 Rgs14 Tsc2 Dnmt1 Frmd5 Tuba1a Uqcrc1 Hfe Fmr1
Ston2 Slc6a4 Pfn2 Grn Nrxn2 Cadps2 Mir501 Foxp2 Cers1 Adra1b S100a1 Trappc9 Casp6 Npc1 Atp13a2 Cul3 Npas3
